# AGUGGGG

Organism: Sus scrofa
Source: miEAA, miRBase Seed family mature

microRNAs (1):
ssc-miR-1296-3p
